# Muscle Tone Atonic

Organism: Homo sapiens
Source: DisGeNET, all sources
Class: Sign or Symptom

Score 0.3 or more (6):
- ABAT (4-aminobutyrate aminotransferase)
- LETM1 (leucine zipper and EF-hand containing transmembrane protein 1)
- MECP2 (methyl-CpG binding protein 2)
- RRM2B (ribonucleotide reductase regulatory TP53 inducible subunit M2B)
- CHST14 (carbohydrate sulfotransferase 14)
- KANSL1 (KAT8 regulatory NSL complex subunit 1)

UMLS: C0427202
